Disease: capillary leak syndrome
Species: Caenorhabditis elegans
Database: Alliance of Genome Resources disease annotations
Description: A capillary disease characterized by hypotension, hypoalbuminemia, and hemoconcentration resulting from fluid and protein leakage out of capillaries into surrounding tissues.
Identifier: DOID:14400
Synonyms: capillary leak syndromes; Clarkson disease; clinical capillary leak syndrome; systemic capillary leak syndrome
Parent terms: is a capillary disease; is a syndrome
Evidence codes: IEA electronic annotation

Associated genes (4):
- poml-2 (Arylesterase): implicated via orthology, IEA based on PON1 (Hsa)
- mec-6 (Mechanosensory abnormality protein 6): implicated via orthology, IEA based on PON1 (Hsa)
- poml-3 (SMP-30/Gluconolactonase/LRE-like region domain-containing protein): implicated via orthology, IEA based on PON1 (Hsa)
- poml-4 (Arylesterase): implicated via orthology, IEA based on PON1 (Hsa)
